Organism: Homo sapiens
Source: Enrichr library Rummagene transcription factors
Set type: gene sets mined from supplementary tables of open-access papers
Resource: https://rummagene.com/

Genes (77):
- ABCD2 (ATP binding cassette subfamily D member 2)
- ADAMTSL5 (ADAMTS like 5)
- AMIGO1 (adhesion molecule with Ig like domain 1)
- APBB1 (amyloid beta precursor protein binding family B member 1)
- ATG9B (autophagy related 9B)
- ATP8B2 (ATPase phospholipid transporting 8B2)
- BCL11B (BCL11 transcription factor B)
- CAMK4 (calcium/calmodulin dependent protein kinase IV)
- CCDC85C (coiled-coil domain containing 85C)
- CD28 (CD28 molecule)
- CD3E (CD3 epsilon subunit of T-cell receptor complex)
- CD5 (CD5 molecule)
- CD6 (CD6 molecule)
- CDC50B (cell division cycle 50 P4-ATPase accessory subunit B)
- CDR2 (cerebellar degeneration related protein 2)
- CFAP36 (cilia and flagella associated protein 36)
- DGKA (diacylglycerol kinase alpha)
- DOCK9 (dedicator of cytokinesis 9)
- EDAR (ectodysplasin A receptor)
- EEIG1 (estrogen-induced osteoclastogenesis regulator 1)
- EPHX2 (epoxide hydrolase 2)
- FAM241B (family with sequence similarity 241 member B)
- FBXL16 (F-box and leucine rich repeat protein 16)
- FLT3LG (fms related receptor tyrosine kinase 3 ligand)
- GCNT4 (glucosaminyl (N-acetyl) transferase 4)
- HABP4 (hyaluronan binding protein 4)
- HAPLN3 (hyaluronan and proteoglycan link protein 3)
- HID1 (HID1 domain containing)
- IFT38 (intraflagellar transport 38)
- IL11RA (interleukin 11 receptor subunit alpha)
- IL7R (interleukin 7 receptor)
- INPP4B (inositol polyphosphate-4-phosphatase type II B)
- ITGA6 (integrin subunit alpha 6)
- ITK (IL2 inducible T cell kinase)
- LDHB (lactate dehydrogenase B)
- LEF1 (lymphoid enhancer binding factor 1)
- LEPROTL1 (leptin receptor overlapping transcript like 1)
- LINS1 (lines homolog 1)
- LMTK3 (lemur tail kinase 3)
- LRATD2 (LRAT domain containing 2)
- LTBP3 (latent transforming growth factor beta binding protein 3)
- MAL (mal, T cell differentiation protein (MAL blood group))
- MLLT3 (MLLT3 super elongation complex subunit)
- NAP1L3 (nucleosome assembly protein 1 like 3)
- NIPAL3 (NIPA like domain containing 3)
- OBSCN (obscurin, cytoskeletal calmodulin and titin-interacting RhoGEF)
- OXNAD1 (oxidoreductase NAD binding domain containing 1)
- PBX4 (PBX homeobox 4)
- PLCG1 (phospholipase C gamma 1)
- PLEKHB1 (pleckstrin homology domain containing B1)
- PLEKHG4 (pleckstrin homology and RhoGEF domain containing G4)
- PMEL (premelanosome protein)
- PPP1R3F (protein phosphatase 1 regulatory subunit 3F)
- RAB15 (RAB15, member RAS oncogene family)
- RASGRF2 (Ras protein specific guanine nucleotide releasing factor 2)
- RCAN3 (regulator of calcineurin 3)
- RETREG1 (reticulophagy regulator 1)
- RHPN1 (rhophilin Rho GTPase binding protein 1)
- RNF157 (ring finger protein 157)
- SATB1 (SATB homeobox 1)
- SIRPB1 (signal regulatory protein beta 1)
- SIRPG (signal regulatory protein gamma)
- SLC22A17 (solute carrier family 22 member 17)
- SNPH (syntaphilin)
- STMN3 (stathmin 3)
- TBC1D4 (TBC1 domain family member 4)
- TC2N (tandem C2 domains, nuclear)
- TCEA3 (transcription elongation factor A3)
- TCF7 (transcription factor 7)
- TESPA1 (thymocyte expressed, positive selection associated 1)
- THEM4 (thioesterase superfamily member 4)
- TJP3 (tight junction protein 3)
- TLE2 (TLE family member 2, transcriptional corepressor)
- TNFRSF25 (TNF receptor superfamily member 25)
- UBASH3A (ubiquitin associated and SH3 domain containing A)
- VSIG1 (V-set and immunoglobulin domain containing 1)
- ZFYVE9 (zinc finger FYVE-type containing 9)

Gene set: PMC4196925-pone.0109760.s005.xlsx-Supp Table 1 Genes In Immune mo-TCF7 Mod TCF7
Study: PMC4196925
